Abnormal hemoglobin
Homo sapiens, Human Phenotype Ontology gene annotations

Anomaly in the level or the function of hemoglobin, the oxygen-carrying protein of erythrocytes.

Identifier: HP:0011902
Synonyms: Abnormal haemoglobin; Abnormal Hb
Parent terms: is a Abnormal erythrocyte morphology
Child terms with annotated genes: Hemoglobin Barts (1); Imbalanced hemoglobin synthesis (5); HbH hemoglobin (4); Persistence of hemoglobin F (37); Reduced hemoglobin A (1); Methemoglobinemia (6); Elevated hemoglobin A1c (29); HbS hemoglobin (5); Increased HbA2 hemoglobin (2)

Genes with this phenotype in their diseases (8):
- ATRX (ATRX chromatin remodeler): X-linked alpha-thalassemia-intellectual disability syndrome (ORPHA:847, frequent)
- EPOR (erythropoietin receptor): Primary familial and congenital erythrocytosis (ORPHA:90042, very frequent)
- GATA1 (GATA binding protein 1): Beta-thalassemia-X-linked thrombocytopenia syndrome (ORPHA:231393, very frequent)
- HBA1 (hemoglobin subunit alpha 1): Hemoglobin Bart's fetalis syndrome (ORPHA:163596, very frequent)
- HBA2 (hemoglobin subunit alpha 2): Hemoglobin Bart's fetalis syndrome (ORPHA:163596, very frequent)
- HBB (hemoglobin subunit beta): Hemoglobin C-beta-thalassemia syndrome (ORPHA:231242, very frequent); Hemoglobin D disease (ORPHA:90039, very frequent); Hemoglobin E disease (ORPHA:2133, very frequent); 1 more
- HBD (hemoglobin subunit delta): Delta-beta-thalassemia (ORPHA:231237, very frequent)
- HBG1 (hemoglobin subunit gamma 1): Delta-beta-thalassemia (ORPHA:231237, very frequent)

Further genes annotated to more specific terms (69):
- ABCC8 (ATP binding cassette subfamily C member 8)
- ADA2 (adenosine deaminase 2)
- ALMS1 (ALMS1 centrosome and basal body associated protein)
- APPL1 (adaptor protein, phosphotyrosine interacting with PH domain and leucine zipper 1)
- BCL11A (BCL11 transcription factor A)
- BLK (BLK proto-oncogene, Src family tyrosine kinase)
- BLM (BLM RecQ like helicase)
- BSCL2 (BSCL2 lipid droplet biogenesis associated, seipin)
- CEL (carboxyl ester lipase)
- CELA2A (chymotrypsin like elastase 2A)
- CYB5A (cytochrome b5 type A)
- CYB5R3 (cytochrome b5 reductase 3)
- DMXL2 (Dmx like 2)
- DNAJC21 (DnaJ heat shock protein family (Hsp40) member C21)
- DNAJC3 (DnaJ heat shock protein family (Hsp40) member C3)
- GCK (glucokinase)
- GeneID:109580095
- GTF2E2 (general transcription factor IIE subunit 2)
- HBG2 (hemoglobin subunit gamma 2)
- HEATR3 (HEAT repeat containing 3)
- HGD (homogentisate 1,2-dioxygenase)
- HNF1A (HNF1 homeobox A)
- HNF4A (hepatocyte nuclear factor 4 alpha)
- INS (insulin)
- KCNJ11 (potassium inwardly rectifying channel subfamily J member 11)
- KLF1 (KLF transcription factor 1)
- KLF11 (KLF transcription factor 11)
- LMNA (lamin A/C)
- MDM4 (MDM4 regulator of p53)
- MTX2 (metaxin 2)
- NARS2 (asparaginyl-tRNA synthetase 2, mitochondrial)
- NEUROD1 (neuronal differentiation 1)
- NSMCE2 (NSE2 SUMO ligase component of SMC5/6 complex)
- PAX4 (paired box 4)
- PDX1 (pancreatic and duodenal homeobox 1)
- PLAAT3 (phospholipase A and acyltransferase 3)
- PRPS1 (phosphoribosyl pyrophosphate synthetase 1)
- RNU6ATAC (RNA, U6atac small nuclear)
- RPL11 (ribosomal protein L11)
- RPL15 (ribosomal protein L15)
- RPL18 (ribosomal protein L18)
- RPL26 (ribosomal protein L26)
- RPL27 (ribosomal protein L27)
- RPL31 (ribosomal protein L31)
- RPL35 (ribosomal protein L35)
- RPL35A (ribosomal protein L35a)
- RPL5 (ribosomal protein L5)
- RPL8 (ribosomal protein L8)
- RPL9 (ribosomal protein L9)
- RPS10 (ribosomal protein S10)
- RPS15A (ribosomal protein S15a)
- RPS17 (ribosomal protein S17)
- RPS19 (ribosomal protein S19)
- RPS20 (ribosomal protein S20)
- RPS24 (ribosomal protein S24)
- RPS26 (ribosomal protein S26)
- RPS27 (ribosomal protein S27)
- RPS28 (ribosomal protein S28)
- RPS29 (ribosomal protein S29)
- RPS7 (ribosomal protein S7)
- SBDS (SBDS ribosome maturation factor)
- SLC30A7 (solute carrier family 30 member 7)
- SLC5A2 (solute carrier family 5 member 2)
- SRP54 (signal recognition particle 54)
- TRMT5 (tRNA methyltransferase 5)
- TSR2 (TSR2 ribosome maturation factor)
- WRN (WRN RecQ like helicase)
- YIPF5 (Yip1 domain family member 5)
- ZBTB7A (zinc finger and BTB domain containing 7A)
